Organism: Homo sapiens
Source: Probes & Drugs

Targets (5):
- ADRA1A (adrenoceptor alpha 1A): biochemical pActivity 6.13
- HTR2A (5-hydroxytryptamine receptor 2A): biochemical pActivity 6.54
- SLC6A2 (solute carrier family 6 member 2): biochemical pActivity 8.24
- SLC6A3 (solute carrier family 6 member 3): biochemical pActivity 9.1
- SLC6A4 (solute carrier family 6 member 4): biochemical pActivity 9.7

Compound: INDATRALINE
